# Ctcfl (CCCTC-binding factor like)

Organism: Mus musculus
Source: ChIP-Atlas target genes
Method: ChIP-seq peaks within 1 kb of the transcription start site, averaged over public experiments; at most 1,000 genes are listed

Genes ranked by mean peak score (1000):
Rapgef1, Adprs, Dhrs13, Man2b2, Snapin, Vps18, Nae1, Ca7, Polr2j, Ddx47, Wipf2, Rpl10a, Bms1, Sars2, Mrps12, Rplp0, Kdm3b, Xpo1, Arhgap39, Ciao3, Dnajc11, Ndufs2, Sh3glb1, Phax, Aldh7a1,
Slc48a1, Dennd6b, R3hcc1l, Tfeb, Zcwpw1, Meaf6, Atp5mc2, Arl2, Fam98a, Rbm48, Pex1, Nol11, Utp25, Noc3l, Lsm11, Uqcrc1, Med4, Mnd1, Nol7, Pkn3, Tab1, Nipsnap2, Hnrnpl, Camta2, Atp5me,
Hars2, Hars1, Rps17, Ndufaf4, Zbtb39, Exosc8, Alg5, Utp3, Cab39, Mxi1, Ppp2r5b, Zfp90, Srd5a3, Rabggta, Ift38, 1700037C18Rik, Mtres1, Mrps33, Piezo1, Ptp4a2, Abca3, Abca17, Wrap53, Trp53, Exosc6,
Pex7, Adrm1, Fbxo7, Aaas, Ndufa6, Ccdc102a, Echdc1, Kctd18, Vps13d, Txndc9, Eif5b, Ints7, Dtl, Fitm2, Tyw3, Cryz, Ythdf2, Eef2kmt, Gins4, Wdr70, Zfp747, Zbtb33, Mrps2, Fnta, Mterf1a,
Abhd18, Rubcn, Fyttd1, Ralgapb, Vps36, Zfp319, Usb1, Gorasp2, Zfp64, Ext2, Patz1, Lrrc59, Ncbp3, Extl3, Cacnb3, Trrap, Gcn1, C030006K11Rik, Ubr5, Tmem260, Upf3a, Mapk9, Snrpd1, Nsmce4a, Smap2,
Brd7, Uchl5, Ro60, Pafah2, Rtca, Bbs10, Mterf1b, Hnrnpdl, Enoph1, Adck2, Nsfl1c, Dstyk, Mrgpre, Mettl25, Ccdc59, Ocstamp, Mthfd1l, Tprkb, Nat8f1, Scaf8, Wdr37, Kxd1, Get1, Nphp3, Atg101,
Dtwd2, Top1mt, Bptf, Dnm1, Sdf4, B3galt6, Prdx1, Mepce, Dvl3, Zfp398, Rab12, Rab1a, Fchsd2, Dhx30, Wrnip1, Aurkaip1, Sh3gl1, Gon4l, Fpgs, Rnf141, Sf3b2, Fam90a1b, Rps3a1, Arid2, Rufy3,
Chd1l, Zc3h14, Apoo, Fam133b, Fgfbp3, Hlcs, Rpl5, Exd1, Chp1, Mmaa, Zscan29, Bola3, Slc9a1, Tmem106c, Sf3a3, Ets2, Ywhag, Esco1, Accs, Wdr41, Irak2, Matcap2, Srp9, Avl9, Mrm1,
Slc35b2, Rint1, Sco2, Apba1, Gatb, Aars2, Pih1d1, Aldh16a1, Rnf8, Commd1, Tmem270, Ep400, Leo1, Nudt15, Diaph1, Elac1, Gemin4, Dbil5, Got2, Asb6, Fam3c, Tada2b, Cfap184, Zc3h7a, Yae1d1,
Fis1, Cyb5r3, Dennd4b, Hycc1, Actb, Letmd1, Ptma, Fmnl3, Rab29, Saal1, Hdac10, Eif5a, Muc1, Cutc, Cox15, Trp53bp2, Gm2237, Twsg1, Vti1b, Pxylp1, Abcb8, B3gnt9, Ciz1, Jrk, Cdiptos,
Cdipt, Ndufab1, Eeig2, Arhgdia, Adnp, Wdr18, Cep164, Mtdh, Zcchc4, Zfp341, Carm1, Ksr1, Rbis, Gpr160, Tmem65, Morf4l1, Chd8, Rars1, Hjurp, A730008H23Rik, Nabp2, Mrpl17, Sf3a1, Ccdc157, Cdc73,
Sdf2l1, Sbno2, Mtmr6, Stag1, Asf1a, Rbm45, Klhl24, Dusp5, LOC114841036, Fkbp2, Pfkfb3, Celf1, Dagla, Rsad1, Timm21, Fbxo15, Rbm22, Inpp5e, Atmin, Aldh18a1, Dvl1, Zfp60, Rnf139, Ddx46, Slc26a6,
Tas1r1, Nol9, Haspin, Csk, Miso1, Dhx8, Lyrm9, Faap100, Eif3g, Rpl37, Spns1, Tcam1, Zfp619, Rbpjl, Irak1, Ogfod2, Copg1, Ppif, Homer3, Rbm15b, Tox4, Rab2b, Endov, Ap5s1, Prep,
Nudt5, Cdc123, Asf1b, Mfsd8, Btbd10, Cnih1, Fdxacb1, Cfap68, Trim26, Tmem134, Aip, Epc1, Ndufc1, Gbp3, Ncor2, Tmem248, Tcerg1, Rtn4, Zpbp, Lmtk2, Coil, Mis18bp1, Alkbh2, Zfp219, Anxa5,
1810062G17Rik, Ttc5, Exo5, Dnajc7, Rab5if, Plekhg2, Ints15, Kif23, E2f5, Mrpl34, Polr2c, Necap1, Inhbe, Uckl1, Ltbp4, Marcksl1, Zfp764, Nus1, Ankrd13d, Rab30, Enc1, Coro1c, Acbd4, Nt5c, Abhd8,
Atad2b, Neu1, Amn1, Pds5b, Ruvbl2, Gys1, Elapor1, Cfap276, Pop7, Stk40, Pgam5, Wdfy2, Efcab14, Ndufb7, Lrrk1, Ark2n, Nckipsd, Cep135, Kctd15, Snx17, Eif2b4, Dync1li2, Slc3a2, Ttll4, Ankrd46,
Tssk6, Ndufa13, Rabac1, Mmgt2, Lrrc75a, Slc30a1, Adck5, Smarcd1, Oxct1, Dpp8, Mrps16, Ctc1, Kansl1, Alcam, Gtpbp4, Cyp46a1, C1qbp, Atg16l2, Mdp1, Atxn1l, Man2a2, Cep120, Lpcat4, Fcho2, Rpl36,
Agfg1, Dnm1l, H13, Lacc1, Ccdc122, Cnep1r1, Abcc5, Nle1, Ank, Rnf103, Ppp2cb, Tmem208, Nr2c1, Fbxl9, Ppm1f, Nfx1, Tmem138, Cyb561a3, Ccdc71l, Rps14, Med11, Hps3, Kctd6, Sirt7, Nit2,
Hcn3, Uchl3, Acadvl, Rpl32, Spef2, Cdk5rap3, Plec, Bod1l, Tmem44, Glipr2, Zcwpw2, Azi2, Slc6a19, Tex261, St6galnac4, Pdrg1, Abca2, Pink1, Arl10, Xtbd1, Parl, Prickle1, Trpc4ap, Psmd6, Tmx2,
Med19, Cercam, Mapk1ip1l, Slc1a4, Vps37d, Abhd16a, Ptms, Otud3, Selenoo, Sh3pxd2a, Wwox, Cilk1, Tbc1d4, Dcaf10, Dusp1, Peak1, Hmg20a, Nudt8, Narf, Kctd11, Rpp30, R3hcc1, Dtd1, Arhgap26, Ackr3,
H3f3b, Slc4a8, Samd4b, Gmfg, Tctn3, Entpd1, Pgghg, Map3k3, Hscb, Chek2, Pcgf1, Kdelr1, Traf6, Ubqln4, Ddx18, Zzz3, Mrpl33, Ranbp9, Rex1bd, Fam178b, Deptor, Hbq1a, Zfp821, Csnk2a2, Lamtor2,
Sec24b, Smim12, Zfp786, Irf9, Mrps26, Secisbp2, Zbtb45, Rdh11, Ube3d, P4ha1, Nemp1, Ints1, H2az2, Neurl2, Ctsa, Rbm17, Dnmbp, Rusc1, Ndufv1, Nudt17, Bud13, Apbb2, Usp42, Oma1, Mark4,
Thap11, Usp2, Plcb3, Gemin5, Kif1b, Bmp1, Ppp1r10, Mrps18b, Stk11, Letm1, Rrp1, Rnf214, Pcsk7, Pou2f1, Cbl, Rffl, Trmu, Cnmd, Rev3l, Vps4a, Paip2, Kdm1a, Ccdc88a, Fam151b, Fuz,
Ppp5c, Hectd1, Slain2, Aanat, Suclg1, Cdc25a, Igsf9, Psmd1, Ngdn, Vezt, Hsd3b7, Fgd6, Aire, Abhd14b, Abhd14a, Zfp280b, Scap, Zfp568, Pcgf2, Fads2, Kifc1, Ube3a, Fam199x, Ankrd52, Pcbp2,
Retreg2, Cnppd1, Lsm4, Mrpl23, Gaa, Cox14, Rbck1, Zfp882, Steap3, Tcf25, Tram1, Cul5, Tfdp2, Gle1, Ccdc142, Pear1, Ccdc110, Cdc14a, Tpr, Odr4, Alkbh4, Srf, Drc8, AI413582, Nbn,
Gm3636, Cdk17, Setd2, Rhof, Ndufv2, Denr, Ddx20, Rpp14, Htd2, Ttc39b, H2ax, Hmgcs2, Dctn1, Prkaa1, Cpsf1, Tpm1, Bbs2, Vamp5, Crbn, Snx11, Taf15, Pagr1a, Fuca1, Tnfaip3, Eif2s1,
Atp6v1d, Hnrnph1, Midn, Arpc3, Mettl21a, Ccna2, Chrm4, Cdc42ep4, Traf3, Pstk, Rhot1, Haus4, Cnot10, Zfc3h1, Thap2, Meis3, Man2c1, Hs1bp3, Ube2d2a, Tbc1d9b, Zfp385a, Tsfm, Mpc2, Dcaf6, Camta1,
Elob, Coq2, Snx19, Oscar, Ndufa3, Plekha2, Trib3, Iba57, Rpl26, Mien1, Oxsm, C330018D20Rik, Ca13, Rrm2, Mlst8, Dph7, Fmc1, Zfp696, Fbxo42, Mapk14, Arsb, Sfr1, Jup, Zfp41, Ndrg3,
Scnm1, Lysmd1, Mettl23, Slc25a28, Mars1, Btbd6, Cyb561d1, U2af2, Gm7972, Hif1an, Map4k2, Trex1, Dhrs4, Tm7sf2, Abcd4, Gltp, Zdhhc1, Rps5, Trim46, Tedc1, Ap1ar, Psmc6, Smim13, Rab13, Def8,
Map2k7, Ap5b1, Zfp777, Tomm22, Cox18, Rbl1, F3, Akt1, Prr13, Atp1a1, Hnrnpul1, R3hdm1, Npdc1, Xrn1, Pmpcb, Rpgr, Rfwd3, Prrg2, Nosip, Sgpl1, Skic8, Ndfip2, U2surp, Ccdc88c, Tmem179b,
Ehd1, Cd151, Pabpc4, N4bp2l2, Hif1a, Cacybp, Spart, Stmp1, Dgkz, Hnrnpc, Apol8, Slc6a6, Riok1, Nt5m, Cage1, Ppp1r9b, Grn, Lrwd1, Bcl2l1, Med20, Gm20517, Bysl, Csnk1g2, Ppid, Spata33,
Chmp1a, Lrig2, Nob1, Hbq1b, Ube2z, Dctn2, Sesn3, Gfm1, Gnaz, Tmem95, Tmem268, Plin3, Ndufaf3, Thoc1, Rfc2, Cdk14, Tmem11, Rab3ip, Sema4c, Rprd2, Crem, Ap1m1, Cyren, Cep85, Sympk,
Foxa3, Zfp809, Unc45a, Atxn7l2, Odc1, Jak2, Rasgrp2, Myo1a, Slc27a4, H2ac25, Slc25a5, Ciroz, Rnf14, Rubcnl, Zfp74, Slx1b, Bola2, Psip1, Rcan1, Ssr4, Idh3g, Prmt3, Krtcap2, Mapkapk3, Prss48,
Gclm, Nckap1, Sertad1, Rnf216, Srsf11, Tmem14a, Acot7, Casc3, Zranb3, Itpk1, Fbxo32, Mcph1, Rps20, Pts, Pigw, Myo19, Kifc5b, Clec2h, Cuedc2, Ado, Amz2, Rcbtb1, Mafa, Ubfd1, Ears2,
Rwdd3, Tirap, Zc3h10, Fbl, Tgfb1, Flt3l, Romo1, Nfs1, Pfdn4, Myl6, Cmtm3, Rab4b, Dlgap4, Add3, Usf2, Tiparp, Bend3, Gucy2g, Dnpep, Mdm2, Zfp746, Prpf18, Rasl11b, Ppdpf, Tbc1d10b,
Mylpf, Thap12, Dnajc12, Atp5mj, Fam219a, Dnai1, Ppa2, Ube2e3, Tmem126a, Sh2b1, C87436, Gga1, Prpf40b, Dgat1, Mettl25b, Isg20l2, Akap17b, Gm10509, Ints10, 2610524H06Rik, Rev1, Rundc1, Ptges3l, Atxn3, Pabir1,
Ocel1, Prim2, Ddt, Xxylt1, Nudt1, Chmp5, Bag1, E2f2, Adsl, Ube2o, Rad54l2, Pcp4, Tonsl, Ccny, Smco4, Rpp25l, Mob3b, Ppp1r13l, Atf1, Plcd3, Rcc2, Atp8b3, Arhgef1, Meak7, Clptm1,
Rsrc2, Kntc1, Akirin1, Zbtb34, Mc5r, Galnt10, Zfyve9, Atp6v0d1, Ltbp2, Atxn2l, Selenom, Nfatc1, Bloc1s1, Spag7, Med15, Kidins220, Api5, Rufy2, Cdkn2d, Stra8, Stxbp3, Polr3a, Ccdc38, Amdhd1, Jagn1,
Amfr, Pomk, Gjc2, Cabin1, Smarcc2, Paip1, Ifng, Oser1, Prr14, Nr6a1, Phospho2, Cfap210, Foxo6, Xpo4, Kptn, Crocc, Mc1r, Ndufb10, Cabp1, Spin1, Ctcf, Cplane2, Zfp593, Frmd6, Homer1,
Hcrtr1, Nifk, Rcc1, Tent5b, Cdh24, Ago1, Txnip, Coasy, Tamm41, Eef1e1, Dip2b, Lmo2, Rpl38, Fzd5, Smtn, Mrm2, Dnlz, Amacr, Zc3h3, Nyap1, Fbrs, Agps, D030056L22Rik, Cpt1a, Ube2q1
